Organism: Homo sapiens
Source: Enrichr library Rummagene signatures
Set type: gene sets mined from supplementary tables of open-access papers
Resource: https://rummagene.com/

Labelled down (37):
MRTFA, NCOA4, NEUROD1, NOTCH3, NR1H4, PRKRA, PSMD3, PSMD7, SCRT2, SEMA3E, SLC9A1, SMAD6, SMARCA4, SMARCB1, SMARCC1, SMO, SNCA, SNX6, SPPL3, SREBF2, SRPK1, SUPT4H1, TAPBP, TCF3, TGIF2,
THOC5, TNIP1, TRAF7, TRIM25, WDR1, XRCC6, YAP1, ZBED6, ZC3H12A, ZNF205, ZNF593, ZNF598

Set: PMC6547541-13059 2019 1713 MOESM2 ESM.xlsx-Betw DN-Unnamed 74
Study: PMC6547541
